# MTF2 (metal response element binding transcription factor 2)

Organism: Homo sapiens
Source: ChEA3 tissue library, prostate
Content: genes co-expressed with the factor in samples of this tissue

Co-expressed genes (300):
ZFP69 TRMT13 PDIK1L EFCAB7 SPATA1 RWDD3 SPAG17 STXBP3 PHTF1 ZFP69B TLCD4-RWDD3 CCDC17 RP11-767N6.2 PLPPR4 ZMYM6 GFI1 RPS15AP10 RP5-1052I5.2 MASP2 FRRS1 KCNA3 RP11-58A11.2 FAAHP1 COL24A1 TSSK3
MCOLN2 ELOCP19 ARMH1 PPM1J RP11-490K7.4 GPR61 RP4-635E18.9 AKR7L TRIT1 FPGT-TNNI3K RBP7 ATG4C SYT6 CPLANE2 ANO7L1 TFAP2E TNNI3K BMP8A CIROZ ZSCAN20 MIER1 SMIM1 CEPT1 SVBP CD101
DCDC2B KIF17 TMIGD3 EXTL1 CCDC163 GIPC2 RHCE ZSWIM5 DIRAS3 C1QTNF12 TEKT2 ADORA3 KYAT3 RP4-740C4.5 MDS2 TAL1 WDR47 RAB42 ST7L NPPA CFAP276 DYNLT4 CORT TEX38 C1orf52
FTH1P1 ATXN7L2 RP11-244H3.4 USP48 FAM167B SYDE2 FAM110D TRNAU1AP DDX20 RSPO1 AKR7A3 ZMYM1 RSBN1 CALML6 SNIP1 ZNF683 KCNA2 GPATCH3 CD58 DRAM2 BCL2L15 ZNF691 PLA2G5 SEPTIN14 ST6GALNAC3
IL23R PAFAH2 SLC30A2 RP11-345P4.6 ZMYND12 CFAP57 AUNIP PTPN22 SLC22A15 S100PBP BEST4 FPGT RP11-486B10.4 BEND5 RAVER2 DDX11L9 AGMAT FAM229A ERICH3 GPR3 TSLIG1 GPX7 CHD5 TNFRSF8 DNAJC16
OXCT2 LURAP1 SYF2 CTRC PERM1 EPHX4 SYPL2 UBXN10 LZIC C1orf50 SLC45A1 RP5-864K19.6 EVA1B GPBP1L1 SLC16A4 FNDC5 XKR8 LCK PYHIN1 HCRTR1 ZRANB2 DNAI4 IL12RB2 DISP3 TMEM167B
CSMD2 AP4B1 SLC25A34 SLC1A7 FOXO6 RP11-465B22.3 C1orf162 GMEB1 ST3GAL3 DMBX1 PPIEL S1PR1 SLC35E2A HERC5 SRSF10 SLC5A9 CYB561D1 PRDM16 ANKRD13C-DT TAFA3 TBX15 PARS2 ZNF215 CENPS-CORT SH3GLB1
HES5 RHBDL2 ANKRD13C BMP8B SLC66A1 EEIG2 PKN2 TAS1R3 MMEL1 EXO5 CYP4Z1 OSCP1 KTI12 MCOLN3 E2F2 EXTL2 SLC24A2 FAM76A CA6 GJA9 TRIM45 KLHL27 FHL3 IFT25 UBL4B
DIO1 RP11-231P20.2 BTBD8 HDIP1 AC008759.1 GTF2B EIF2B3 SIKE1 SCNN1D DNAJC6 TOE1 MYCL AMY2B CDC42 PITHD1 CZIB WNT4 PNRC2 CCDC28B GABRD CASP9 AK5 LRRC40 HENMT1 RP11-570L14.1
FBXO48 IFNLR1 CASS4 TEX46 ZYG11A NECAP2 PTBP2 VTCN1 PLA2G2D RP11-201O14.1 NRDC RLF C1orf174 NAP1L4P1 AMIGO1 CLCC1 ZBTB17 MAGOH LLNLF-173C4.2 TMEM39B RNPC3 MPL PPIH GJA4 GNAI3
SHISAL2A MUTYH DFFB CD160 TMPRSS11B HPDL C1orf216 KANK4 RBMXL1 RHBG C1orf159 DHDDS ITGB3BP ZNF593 RP4-730K3.3 LEPR UBE2FP3 SPATA6 RP1-39G22.4 HMGCL LRRC8C RP1-134O19.3 ADGRB2 LEPROT OTUD3
MORN1 ABCA4 SMIM12 TRIM62 SLC2A3P2 GBP5 DCLRE1B CELA2B RP11-275F13.3 ZNHIT6 CD2 CFAP299 MACO1 TMEM35B MKNK1 WRAP73 UBE2V2P4 MTMR9LP ANKRD65 IAPP RPS15AP6 IQCC CLCNKA GRIK3 HP1BP3
